# DNA recombination (GO:0006310)

Organism: Drosophila melanogaster
Source: FlyEnrichr library GO Biological Process 2018
Set type: genes annotated to a Gene Ontology biological process

Genes (17):
spn-B, spel1, spn-D, Xrcc2, Gen, Rad51D, tos, Fancm, RecQ5, Blm, spn-A, mus312, Ercc1, RecQ4, mei-9, mus201, okr
